positive regulation of protein localization to nucleus
Saccharomyces cerevisiae S288C, Gene Ontology annotations

Any process that activates or increases the frequency, rate or extent of protein localization to nucleus.

Identifier: GO:1900182
Synonyms: activation of protein localization in nucleus; positive regulation of protein localisation to nucleus; positive regulation of protein localization in cell nucleus; positive regulation of protein localization in nucleus; up regulation of protein localisation to nucleus; up regulation of protein localization in cell nucleus
Parent terms: is a regulation of protein localization to nucleus; is a positive regulation of protein localization
Regulates: positively regulates protein localization to nucleus
Child terms with annotated genes: positive regulation of protein import into nucleus (3); positive regulation of protein localization to nucleolus (1)
Aspect: biological process
Evidence codes: IMP mutant phenotype

Genes annotated directly (6):
- CDC48 (AAA family ATPase CDC48): involved in, IMP PMID:11598205; IMP PMID:11733065
- CDC5 (polo kinase CDC5): involved in, IMP PMID:41927924
- CDC55 (protein phosphatase 2A regulatory subunit CDC55): involved in, IMP (part of cellular hyperosmotic salinity response; has input MSN4; has input MSN2) PMID:23275436
- CET1 (polynucleotide 5'-phosphatase): involved in, IMP PMID:24205062
- NPL4 (nuclear protein localization protein 4): involved in, IMP PMID:11598205; IMP PMID:11733065
- UFD1 (polyubiquitin-binding protein UFD1): involved in, IMP PMID:11598205; IMP PMID:11733065

Further genes annotated to more specific terms (4):
- CLA4 (serine/threonine protein kinase CLA4)
- NET1 (Net1p)
- POR1 (porin POR1)
- SKY1 (serine/threonine protein kinase SKY1)
